SPI1 T3SS iModulon
Salmonella enterica Typhimurium LT2, iModulonDB, dataset core

Category: Uncharacterized
Method: independent component analysis of an RNA expression compendium
Expression variance explained: 0.44%

Member genes:
- STM2870: putative inner membrane protein [Function unknown]
- prgK (STM2871): cell invasion protein [Intracellular trafficking, secretion, and vesicular transport]
- prgJ (STM2872): cytoplasmic cell invasion protein
- prgI (STM2873): cytoplasmic cell invasion protein [Function unknown]
- prgH (STM2874): cell invasion protein [Function unknown]
- sicP (STM2879): chaparone related to virulence [Function unknown]
- STM2904: putative ABC-type transport system [Function unknown]
- STM2905: putative acetyltransferase [Transcription]
- pphB (STM2907): serine/threonine specific protein phosphatase 2 [Signal transduction mechanisms]
- mutS (STM2909): methyl-directed mismatch repair [Nucleotide transport and metabolism]
- STM2920: putative transcriptional regulator [Transcription]
